GO term: negative regulation of odontoblast differentiation
Species: Mus musculus
Database: Gene Ontology annotations
Description: Any process that stops, prevents or reduces the frequency, rate or extent of odontoblast differentiation.
Identifier: GO:1901330
Synonyms: down regulation of odontoblast differentiation; down-regulation of odontoblast differentiation; downregulation of odontoblast differentiation
Parent terms: is a inhibition of neuroepithelial cell differentiation; is a regulation of odontoblast differentiation
Regulates: negatively regulates odontoblast differentiation
Aspect: biological process
Evidence codes: IMP mutant phenotype

Genes annotated directly (1):
- Msx1 (msh homeobox 1): involved in, IMP PMID:24028588; IMP PMID:29148101
